Organism: Homo sapiens
Source: Enrichr library dbGaP
Set type: genes mapped to variants associated with a trait
Resource: http://www.ncbi.nlm.nih.gov/gap

Genes (9):
UGT1A9, UGT1A1, UGT1A6, UGT1A3, UGT1A5, UGT1A4, UGT1A8, UGT1A7, UGT1A10

Gene set: DNA
